# positive regulation of macrophage derived foam cell differentiation

Organism: Bos taurus
Source: Gene Ontology annotations
Aspect: biological process
Evidence codes: IEA electronic annotation; ISS sequence or structural similarity

Any process that increases the rate, frequency or extent of macrophage derived foam cell differentiation. Macrophage derived foam cell differentiation is the process in which a macrophage acquires the specialized features of a foam cell. A foam cell is a type of cell containing lipids in small vacuoles and typically seen in atherosclerotic lesions, as well as other conditions.

Genes annotated directly (1):
- PLA2G3 (phospholipase A2 group III): involved in, IEA; ISS

Genes annotated directly: involved in, IEA (6):
IL1B CSF2 PRKCH ALOX15B APOB AGTR1

Identifier: GO:0010744
Parent terms: is a regulation of macrophage derived foam cell differentiation; is a positive regulation of cell differentiation
Regulates: positively regulates macrophage derived foam cell differentiation
